# RNA 5'-cap (guanine-N7)-methylation

Organism: Saccharomyces cerevisiae S288C
Source: Gene Ontology annotations
Aspect: biological process
Evidence codes: IEA electronic annotation

The process whereby a guanine in 5-cap is methylated at the N7 position of guanine.

Genes annotated directly (1):
- ABD1 (mRNA (guanine-N7)-methyltransferase): involved in, IEA

Identifier: GO:0106005
Parent terms: is a RNA (guanine-N7)-methylation; part of 7-methylguanosine RNA capping
